Gene list: ARF1
Species: Homo sapiens
Database: Harmonizome dataset Pathway Commons Protein-Protein Interactions
Description: ADP-ribosylation factor 1. ADP-ribosylation factor 1 (ARF1) is a member of the human ARF gene family. The family members encode small guanine nucleotide-binding proteins that stimulate the ADP-ribosyltransferase activity of cholera toxin and play a role in vesicular trafficking as activators of phospholipase D. The gene products, including 6 ARF proteins and 11 ARF-like proteins, constitute a family of the RAS superfamily. The ARF proteins are categorized as class I (ARF1, ARF2 and ARF3), class II (ARF4 and ARF5) and class III (ARF6), and members of each class share a common gene organization. The ARF1 protein is localized to the Golgi apparatus and has a central role in intra-Golgi transport. Multiple alternatively spliced transcript variants encoding the same protein have been found for this gene. [provided by RefSeq, Jul 2008] (NCBI Entrez Gene Database, 375)
Link: http://www.ncbi.nlm.nih.gov/gene/375
Set type: interacting protein
Association: protein-protein associations from low-throughput or high-throughput protein-protein interaction data
Measurement: association by data aggregation

Genes (1439):
AARS1, ABAT, ABCF1, ABO, ABR, ACAA1, ACACA, ACAD9, ACADM, ACADVL, ACAP2, ACAT1, ACLY, ACO2, ACOT11, ACOX1, ACSL4, ACSS2, ACTA2, ACTB, ACTBL2, ACTC1, ACTG1, ACTN1, ACTN4,
ACTR1A, ADAM10, ADD1, ADRM1, AFDN, AGFG1, AGK, AGL, AGO1, AGO2, AGR2, AHCY, AHNAK, AHSG, AIDA, AIFM1, AIMP1, AKR7A2, AKT1S1, ALB, ALDH2, ALDH3A2, ALDH9A1, ALDOA, ALDOC,
ALYREF, AMPD1, ANK2, ANKRD11, ANP32A, ANP32B, ANPEP, ANXA1, ANXA11, ANXA2, ANXA3, ANXA4, ANXA5, ANXA6, ANXA7, ANXA9, AP1B1, AP1G1, AP1M2, AP1S3, AP2A1, AP2A2, AP2B1, AP2M1, AP2S1,
AP3B1, AP3D1, AP3S1, AP3S2, AP4E1, AP4M1, APEX1, APMAP, APOBEC3B, APOL2, ARAP1, ARCN1, ARF3, ARF4, ARF5, ARF6, ARFGAP1, ARFGEF2, ARFIP1, ARFIP2, ARHGAP1, ARHGAP21, ARHGAP35, ARHGAP8, ARHGDIB,
ARHGEF10L, ARHGEF7, ARL1, ARL2, ARL6IP1, ARL8A, ARPC3, ARPC4, ARRB1, ASAH1, ASAP1, ASAP2, ASNS, ASPSCR1, ASS1, ATF2, ATG3, ATG4B, ATG5, ATG7, ATIC, ATM, ATP1A1, ATP1A3, ATP2A2,
ATP2A3, ATP5F1A, ATP5F1B, ATP5F1C, ATP5MG, ATP5PO, ATP6V0C, ATP6V0D1, ATP6V1A, ATP6V1B2, ATP6V1C1, ATP6V1C2, ATP6V1D, ATP6V1E1, ATP6V1G1, ATP6V1H, AXIN1, BABAM2, BACH1, BAG6, BASP1, BAZ1A, BAZ1B, BCAP29, BCAP31,
BCCIP, BCKDHA, BET1, BIN1, BLOC1S5, BLOC1S6, BOLA2, BPNT1, BRIX1, BSG, BUB3, BYSL, BZW1, BZW2, C11ORF48, C11orf58, C11orf68, C18orf32, C1QBP, CAB39, CACYBP, CAD, CADPS2, CALM1, CALML5,
CALR, CALU, CAND1, CANX, CAP1, CAPG, CAPRIN1, CAPZA1, CAPZA2, CAPZB, CARM1, CASK, CASP10, CASP3, CAT, CBR3, CBS, CCDC22, CCDC50, CCDC8, CCDC9, CCND1, CCT2, CCT3, CCT4,
CCT5, CCT6A, CCT6B, CCT7, CCT8, CD44, CD46, CD81, CD9, CDC42, CDC42BPB, CDC5L, CDC73, CDIPT, CDK1, CDK2, CDK4, CDK5, CENPV, CES2, CFL1, CHD3, CHD4, CHMP1A, CHMP1B,
CHMP2A, CHMP4B, CHMP5, CHP1, CHRM3, CHTOP, CIRBP, CISD2, CKAP5, CKB, CLDN3, CLIC1, CLINT1, CLTA, CLTC, CLTCL1, CNBP, CNDP2, CNN2, CNPY3, COASY, COG1, COG3, COG4, COG6,
COLGALT1, COMMD3, COMMD5, COPA, COPB1, COPB2, COPE, COPG1, COPG2, COPS2, COPS3, COPS4, COPS5, COPS6, COPS7A, COPS7B, COPS8, COPZ1, CORO1C, COXFA4, CPNE1, CPNE3, CPSF6, CPSF7, CRKL,
CS, CSE1L, CSK, CSNK1A1, CSNK1A1L, CSNK2A2, CSNK2B, CST4, CSTB, CTNNB1, CTNND1, CTPS1, CTSA, CTSD, CTTN, CUL1, CUL2, CUL3, CUL4A, CUL7, CYC1, CYCS, CYFIP1, CYP2C8, CYP4Z2P,
CYTH1, CYTH2, CYTH3, DAGLB, DAZAP1, DCD, DCPH1, DCTN2, DCTN3, DDB1, DDOST, DDX1, DDX17, DDX21, DDX39A, DDX39B, DDX3X, DDX5, DDX6, DES, DGAT2L7P, DGKK, DGKQ, DHX15, DHX29,
DHX30, DHX9, DIAPH1, DIDO1, DIMT1, DLAT, DLD, DNAAF5, DNAJB1, DNAJC10, DNM1L, DNM2, DNMBP, DOCK1, DOCK5, DOCK6, DOK1, DRG1, DSC2, DSG1, DSP, DST, DSTN, DTD1, DTYMK,
DUSP3, DUT, DYNC1H1, DYNC1I2, DYNC1LI1, DYNC1LI2, DYNLL1, ECH1, ECPAS, ECSIT, EEF1A1, EEF1A2, EEF1B2, EEF1D, EEF1G, EEF2, EFHD2, EFTUD2, EHD1, EHD4, EIF2B1, EIF2B2, EIF2B3, EIF2B4, EIF2B5,
EIF2D, EIF3B, EIF4A1, EIF4A3, EIF4G3, EIF5A, EIF5A2, EIF6, ELAVL1, ELMO1, ELMO3, EMD, EML4, ENO1, ENO2, EPB41, EPB41L2, EPDR1, EPHA2, EPN1, EPPK1, EPS15, EPS8, EPS8L2, EPS8L3,
ERGIC1, ERGIC3, ERLIN1, ERLIN2, ERO1A, ERP29, ESYT1, ETFA, EWSR1, EXOC1, EXOC2, EXOC3, EXOC4, EXOC5, EXOC6, EXOC7, EXOC8, EXOSC9, EZR, F7, FAM91A1, FANCD2, FANCI, FARSB, FASN,
FBXO6, FBXW8, FCSK, FEN1, FERMT2, FERMT3, FGD4, FH, FIG4, FIS1, FKBP1A, FLCN, FLG2, FLNA, FLNB, FLNC, FLOT1, FNBP1L, FNIP1, FNTA, FNTB, FRMPD3, FSCN1, FTSJ3, FUBP1,
FUS, G3BP1, G6PD, GAA, GABARAP, GABARAPL1, GABARAPL2, GANAB, GAPDH, GARS1, GART, GBE1, GBF1, GDI1, GDI2, GET3, GET4, GFAP, GGA1, GGA2, GGA3, GIGYF2, GLMN, GLRX3, GLS,
GLUD2, GLYR1, GMPS, GNA11, GNAI1, GNAI2, GNAI3, GNAS, GNB1, GNB2, GNE, GOLIM4, GOLPH3, GOPC, GOSR1, GOSR2, GOT1, GOT2, GPA33, GPC6, GPI, GPN1, GPRC5A, GRB2, GRIPAP1,
GRK5, GRPEL1, GRWD1, GSK3B, GSN, GSTP1, GTF2I, GTF3C4, GTPBP4, GYG1, GYS1, H1-10, H1-2, H1-5, H2AC4, H2BC11, H2BC13, H2BC21, H4C6, HACD3, HADHA, HADHB, HBA2, HBG1, HCFC1,
HDHD5, HEBP2, HERC1, HGS, HK1, HLA-A, HLA-B, HLA-C, HMGB1, HMMR, HNRNPA1, HNRNPA2B1, HNRNPA3, HNRNPAB, HNRNPC, HNRNPD, HNRNPDL, HNRNPF, HNRNPH1, HNRNPH2, HNRNPH3, HNRNPK, HNRNPL, HNRNPM, HNRNPR,
HNRNPU, HNRNPUL1, HOOK1, HPRT1, HSD17B10, HSD17B4, HSP90AA1, HSP90AA2P, HSP90AB1, HSP90B1, HSPA1B, HSPA1L, HSPA4, HSPA5, HSPA6, HSPA7, HSPA8, HSPA9, HSPB1, HSPD1, HSPE1, HSPH1, HTT, HUWE1, HYOU1,
IDH1, IDH2, IFIT5, IFRD1, IGF2BP1, IGF2BP3, IGHG2, IGHM, IGKV1-5, ILF2, ILF3, ILKAP, IMMT, IMPDH2, INPP4B, INSR, IPCEF1, IPO4, IPO5, IPO7, IQGAP1, IQGAP2, IQGAP3, IST1, ITGA2,
ITGA3, ITGA4, ITGA6, ITGB1, ITGB4, JAK1, JUP, KARS1, KBTBD6, KDELR1, KDR, KEAP1, KHDRBS1, KHSRP, KIF1A, KIF1C, KIF20B, KIF2A, KIF4A, KIF5A, KIF5B, KIFC1, KLC1, KLC2, KLC4,
KNTC1, KPNA2, KPNB1, KRT1, KRT10, KRT13, KRT14, KRT16, KRT17, KRT18, KRT19, KRT2, KRT24, KRT3, KRT4, KRT5, KRT6A, KRT6B, KRT6C, KRT7, KRT75, KRT76, KRT77, KRT8, KRT82,
KRT9, KYAT3, KYNU, LAMP1, LAP3, LASP1, LDHA, LDHB, LETM2, LGALS1, LGALS3BP, LGALS4, LGALS7B, LGMN, LGR5, LIMS1, LIN7C, LMNA, LMO7, LRCH4, LRP10, LRRC57, LRRFIP1, LRRK2, LSM2,
LTN1, LYAR, LYPLA2, MACF1, MAD2L1, MAFF, MAFG, MAFK, MAGED2, MAP2K3, MAP2K4, MAP4, MAP7, MAPK1, MAPK14, MAPK3, MAPK7, MAPK8, MAPK8IP3, MAPKAPK3, MAPRE1, MARCKS, MARCKSL1, MARK2, MATR3,
MCM2, MCM3, MCM4, MCM5, MCM6, MDH2, MDM4, MED14, MIF, MINPP1, MMS19, MOGS, MOSPD2, MOV10, MROH1, MRPL43, MRPS23, MSI2, MSN, MTHFD1, MTOR, MVB12A, MVP, MX1, MYBBP1A,
MYC, MYDGF, MYH10, MYH11, MYH14, MYH9, MYL12A, MYL12B, MYL4, MYL6, MYL6B, MYO1B, MYO1C, MYO1D, MYO1E, MYO1F, MYO6, MYO7B, MYOF, NAA15, NACA, NACA4P, NADSYN1, NAP1L1, NAP1L4,
NAPA, NAPG, NBR1, NCAPG, NCKAP1, NCOA7, NCS1, NDUFS1, NDUFS3, NEDD4, NEK9, NHERF1, NIBAN2, NIF3L1, NIPSNAP1, NIPSNAP2, NME1, NME2, NME2P1, NOA1, NPEPPS, NPM1, NRAS, NRBP1, NRF1,
NSDHL, NSF, NSMAF, NSMCE3, NTPCR, NUCLEOLIN, NUDC, NUDT1, NUDT21, NUMA1, NUP188, NUP205, NUP210, NUP214, NUP50, NUP88, NXF1, OAT, OBSL1, OLA1, OPA1, OPRM1, OSBP, OSBPL10, OTUB1,
OXSR1, P4HB, PA2G4, PABPC1, PABPC4, PABPN1, PAFAH1B3, PAICS, PCBD1, PCBP1, PCBP2, PCK2, PCNA, PDCD10, PDCD4, PDCD5, PDCD6, PDCD6IP, PDIA3, PDIA4, PDIA6, PDS5A, PDS5B, PDXK, PFDN5,
PFKFB2, PFKL, PFKM, PFKP, PFN1, PFN2, PGAM1, PGAM2, PGAM5, PGK1, PGM2, PHACTR4, PHB1, PHB2, PHGDH, PI4KA, PICK1, PIK3C2B, PIK3CA, PIK3R1, PIN1, PIP, PIP4K2C, PIP5K1A, PITPNA,
PITPNB, PKLR, PKM, PKN2, PKP1, PLA2G4A, PLA2G4B, PLAA, PLCB3, PLCD3, PLD1, PLD2, PLEC, PLEK2, PLEKHA2, PLEKHA5, PLEKHA7, PLEKHA8, PLEKHF2, PLEKHG3, PLEKHH1, PLIN2, PLIN3, PLOD1, PLOD3,
PLP1, PLS1, PLS3, PLXNB2, POF1B, POLR2A, PPIA, PPIB, PPIF, PPIH, PPL, PPM1A, PPP1CA, PPP1CB, PPP1R7, PPP1R9B, PPP2CA, PPP2R1A, PPP2R2A, PPP2R2B, PPP2R2D, PPP4R3A, PPP5C, PRAF2, PRDX1,
PRDX2, PRDX3, PRDX4, PRDX5, PRDX6, PRKAB1, PRKAG1, PRKAR2A, PRKCA, PRKCD, PRKCI, PRKDC, PRMT1, PRMT5, PRPF19, PRPF38B, PRPF39, PRPF8, PRPH, PRPS2, PRRC1, PRRC2C, PRXL2A, PSEN1, PSMA3,
PSMA5, PSMA6, PSMA7, PSMB1, PSMB2, PSMB5, PSMB6, PSMC1, PSMC3, PSMC6, PSMD11, PSMD2, PSMD3, PSMD6, PSME3, PTBP1, PTER, PTGFRN, PTK2, PTP4A1, PTPN1, PTPN11, PUS1, PWP1, PYCR2,
PYGB, QPCT, RAB10, RAB11A, RAB11B, RAB13, RAB14, RAB15, RAB17, RAB18, RAB19, RAB1A, RAB21, RAB23, RAB2A, RAB2B, RAB33B, RAB35, RAB39A, RAB3GAP1, RAB43, RAB5A, RAB5B, RAB5C, RAB6A,
RAB7A, RAB8A, RAB9A, RABAC1, RABEP1, RABL3, RABL6, RAC1, RAC2, RACGAP1, RACK1, RAD52, RALA, RALB, RALY, RAN, RANBP1, RANBP17, RANBP6, RANGAP1, RAP1A, RAP1B, RAP1GDS1, RAP2B, RAP2C,
RAPGEF4, RASL11A, RBBP4, RBBP6, RBM14, RBM34, RBM39, RBMX, RBMXL2, RBX1, RCBTB1, RCC1, RCC2, RCN1, RCN2, RDX, RHEB, RHOA, RHOC, RHOG, RHOT1, RHOT2, RIF1, RIGI, RIMS1,
RINT1, RMND1, RO60, RPA3, RPL10A, RPL10L, RPL11, RPL12, RPL13, RPL13A, RPL14, RPL15, RPL17, RPL18, RPL19, RPL21, RPL22, RPL23A, RPL24, RPL27, RPL27A, RPL3, RPL30, RPL31, RPL35,
RPL36, RPL38, RPL4, RPL5, RPL6, RPL7A, RPL8, RPLP0, RPLP1, RPLP2, RPN1, RPRD1B, RPS10, RPS11, RPS13, RPS14, RPS16, RPS17, RPS18, RPS19, RPS2, RPS20, RPS23, RPS24, RPS25,
RPS3, RPS3A, RPS4X, RPS5, RPS6, RPS6KA5, RPS7, RPS8, RPS9, RPTN, RRAS2, RSF1, RSL1D1, RSU1, RTCB, RTN3, RTN4, RUVBL1, RUVBL2, S100A10, S100A11, S100A16, S100A2, S100A8, S100A9,
SACK1D, SACM1L, SAMHD1, SAR1A, SAR1B, SARNP, SARS1, SART3, SCAMP1, SCAMP2, SCAMP3, SCARB2, SCFD1, SCFD2, SCP2, SCRIB, SDF4, SDHA, SDHB, SEC13, SEC22B, SEC23A, SEC24A, SEC24B, SEC24C,
SEC31A, SEC61A1, SEC61B, SEL1L, SELENBP1, SEPTIN10, SEPTIN11, SEPTIN14, SEPTIN2, SEPTIN7, SEPTIN8, SEPTIN9, SERBP1, SERPINB1, SERPINB13, SERPINB2, SERPINB3, SERPINB4, SERPINB6, SERPINH1, SET, SETD3, SF3B1, SF3B3, SFN,
SFPQ, SFT2D3, SFXN1, SGK3, SGTA, SH3GL2, SHB, SHMT2, SIGMAR1, SIN3A, SKP1, SLC25A12, SLC25A13, SLC25A3, SLC25A33, SLC25A5, SLC2A1, SLC30A9, SLC3A2, SLK, SMAD2, SMAD4, SMC1A, SMC2, SMC3,
SMC4, SMG1, SNAP23, SNAP25, SNAP29, SNF8, SNPH, SNRNP200, SNRNP70, SNRPA1, SNRPB, SNRPC, SNRPD1, SNRPD2, SNRPD3, SNRPE, SNRPG, SNU13, SNX1, SNX12, SNX13, SNX14, SNX2, SNX3, SNX4,
SNX5, SORBS1, SPAG9, SPECC1L, SPTAN1, SPTBN1, SQOR, SQSTM1, SRI, SRM, SRP14, SRP54, SRP68, SRP72, SRRT, SRSF1, SRSF3, SRSF5, SRSF6, SRSF7, SSB, SSBP1, SSR4, SSRP1, ST13P4,
STAG1, STAM, STAMBPL1, STARD10, STARD5, STAT1, STAT3, STAT5B, STAU1, STBD1, STEAP3, STIP1, STOML2, STON2, STRAP, STRN3, STX12, STX16, STX17, STX18, STX3, STX4, STX5, STX7, STXBP1,
STXBP2, STXBP3, SUB1, SUPT16H, SWAP70, SYK, SYNCRIP, SYNE1, SYNE2, SYNJ2BP, TACSTD2, TAF1, TAF15, TAGLN2, TALDO1, TAP1, TAP2, TARS1, TBC1D2B, TBC1D4, TCP1, TEC, TENM3, TEX10, TF,
TFG, TFRC, TGM1, THOC2, TIA1, TIAL1, TIMM44, TIMM50, TIMM9, TJP1, TJP2, TKFC, TKT, TLN1, TLN2, TM9SF1, TMED10, TMED2, TMEM106A, TMEM160, TMPO, TMX1, TNFAIP8, TNPO1, TNPO2,
TNRC6B, TOM1, TOP1, TP53BP2, TP53I3, TPD52, TPI1, TPM1, TPM3, TPM4, TPT1, TPX2, TRA2A, TRAP1, TRAPPC3, TRAPPC4, TRIM21, TRIM24, TRIM25, TRIM28, TRIP13, TRRAP, TTC39B, TUBA1A, TUBA1B,
TUBA1C, TUBA3C, TUBA4A, TUBB, TUBB1, TUBB2A, TUBB3, TUBB4B, TXLNA, TXLNG, TXN, TXNDC5, TYMS, U2AF2, U2SURP, UBA1, UBA52, UBC, UBD, UBE2L3, UBE2N, UBE2O, UBQLN1, UBQLN2, UBR4,
UBXN1, UCHL3, UGDH, UHRF1, ULK3, UNC45A, UNC93B1, UQCRC1, UQCRC2, URGCP, USE1, USH1C, USO1, USP8, USP9X, VAC14, VAMP3, VAMP7, VAMP8, VAPA, VAPB, VASP, VAV2, VBP1, VCAM1,
VCL, VCP, VDAC1, VDAC2, VDAC3, VEGFA, VIM, VIPAS39, VPS16, VPS18, VPS25, VPS26A, VPS28, VPS29, VPS33A, VPS33B, VPS35, VPS36, VPS37B, VPS45, VPS4A, VPS4B, VPS51, VSNL1, VTA1,
VTI1A, VTN, WASF2, WASHC2A, WASHC2C, WASHC3, WASHC4, WASL, WBP11, WBP2, WDR1, WDR11, WDR45B, WDR77, WNK1, XPO1, XPO4, XPO5, XPO7, XPOT, XRCC5, XRCC6, XRN2, YAE1, YBX1,
YBX3, YTHDC2, YTHDF2, YWHAB, YWHAE, YWHAG, YWHAZ, ZFPL1, ZFYVE1, ZNFX1, ZW10, ZWILCH, ZWINT, ZYX
